Organism: Gallus gallus
Source: miEAA, miRBase Seed family mature

microRNAs (1):
- gga-miR-31-5p

microRNA set: GGCAAGA
